Factor: FOSL2 (FOS like 2, AP-1 transcription factor subunit)
Organism: Homo sapiens
Source: ChIP-Atlas target genes
Method: ChIP-seq peaks within 1 kb of the transcription start site, averaged over public experiments; at most 1,000 genes are listed

Genes ranked by mean peak score (1000):
TRIB1, MAP2K3, S100A2, GSN, MBNL2, STK40, MSANTD3, SLC25A45, STAT6, AXL, LMNA, EMP3, KPNA7, SPRED2, CSRNP1, KCNMA1, COQ8B, ISG20, ANKRD1, RFFL, PCGF5, VIM, RBM25, LARP1, SLFN12,
ITPKC, RTN4, PPP2R5B, SEPTIN9, NDST1, DDIT3, ZBTB38, ERCC1, FOSL2, NIBAN2, TGFBR2, SACK1G, GBE1, MAPRE2, HEXB, RHOBTB2, TAGLN2, TNFRSF12A, SPATA12, KRT80, BEST3, HRH1, DAGLB, COL7A1, F3,
MIDEAS, POGLUT3, VPS35L, PRNP, HDAC7, MICALL2, CACUL1, ZKSCAN1, TNPO1, SLC3A2, UBALD1, NME1-NME2, NME1, GNAL, GPAT3, KCTD20, CLU, SLC25A28, SCN1B, RHBDF1, B3GALNT2, CREB5, SERTAD1, COTL1, EFR3A,
TUBA1C, TMEM65, CAPNS1, IKBKG, PXT1, SRXN1, BFSP1, JAK2, KRT8, PKD1L2, SULT1A4, SULT1A3, RPAP3, HOXC10, UNK, MTRNR2L8, MT2A, WDR45, YJU2B, ROCK2, ADGRG1, HPD, SLC45A4, ZNF219, PSMD9,
ITPRIP, RAI14, CLCF1, CTNNAL1, UCHL5, RO60, UBXN4, RAB39B, AGAP11, SRI, RRAS, TM4SF4, SH3BP4, ERBB3, IQCN, ACADVL, TRAPPC3, EMP1, SH2D5, BMERB1, PHF19, TLR6, SLC2A14, ZBTB20, LOC388282,
MAP7D1, ANKRD40, SPATA1, GNG5, TES, ANXA2, MAFF, GPR39, RC3H1, CAMTA1, ZSCAN31, ZNF227, CYFIP1, TNFAIP3, GABARAPL1, SGMS2, LIMK1, LY6K, BCAR1, DSTN, EIF4E, RXRA, SPAG9, SEC14L1, CTNNA1,
PLEC, PTPRM, CD63, VASP, SRPX2, SMAD3, EIF3J, NR1D1, TRMO, ATP8B3, MAST2, NUAK1, SF3A2, PLEKHJ1, SRSF2, MFSD11, ZYX, TBC1D22A, PTPRH, CAMKK1, SERPINB8, MICAL2, CAPN2, P4HTM, KLHL4,
TCEANC, PTP4A1, SPOP, S100A3, ZNF764, NBEAL1, SP6, VGLL4, IFRD1, ALDOA, SIAH2, TYSND1, HGSNAT, SUN1, OSGIN1, TUBB6, RAPGEF3, CELF1, HSCB, CHEK2, CD109, GPR3, UPP1, NEK2, CUEDC1,
SLC25A10, MTRNR2L2, PPP1R15A, PKP3, MYL6B, CAP2, UGT2B7, AHI1, MTHFR, CLCN6, KLF4, DHRS9, NPAS4, DNAJB2, FNIP1, BAIAP2, RPL24, DDX60L, APOBEC3B, ACTN4, EZR, SLC7A6, RIN1, SSTR5, ZNF3,
DHRS3, WASF2, MDC1, PSAP, POLD4, LAMC1, KRT18, FADD, PSORS1C1, APOH, CASP8, PPP1R11, CIDEC, MATCAP2, ANLN, ELF1, NOCT, DYNLT4, WDR59, CRABP2, H3-3B, MSANTD4, BTBD19, PHLDA2, GAB2,
SH3D19, TMEM205, CCDC159, TAX1BP3, EMC6, SLC22A4, IST1, CD59, ENKUR, MICALL1, SFN, FAM107B, BCL3, NEBL, PARP4, SLC1A5, SMAD7, FBXO46, TMEM43, EEF1A2, YAP1, OSMR, DNASE1L1, NAA16, MTRF1,
ALOXE3, CHCHD4, MET, IL31RA, GPRC5A, TMEM184A, ZNF76, SVIL, NFATC2, NFKBIA, DEDD, ASB9, PURB, ZNF235, CD55, TFE3, CYP3A5, SYNRG, GPR137, EIF5, SARAF, GPN1, CCDC121, TM4SF19, GSTP1,
MCTP1, DDI2, ENO3, TTC39A, CLIC1, TNRC6B, FUNDC2, FOSL1, FAM111B, SYTL2, ZMYND11, TUBB3, ZNF233, SLC39A13, PALLD, SYNPO, JMJD1C, RPS29, GDPGP1, CIB1, ATOSB, PRDM11, TMPRSS9, P2RY6, RAB30,
BAG3, KIAA1217, DLX4, S100A16, USP54, LOC101928841, NPAS1, PPP1R14B, GLRX, WRAP53, TP53, PSMD14, ADGRF4, SLC9A8, TTC39C, PERP, SLC45A3, LYPD1, NEDD4, KEAP1, PHACTR4, IL6R, TMEM144, GLRX2, PPFIBP2,
URM1, ELL2, ZFP91, LPXN, NNMT, UNKL, MGAT5B, TBL1X, LRRC59, DENR, BRD2, RBMXL1, KYAT3, TRIM5, CHI3L2, NOLC1, CLTC, REPIN1, ANKRD17, RCN1, DNMBP, PRR7, PDE2A, LGALSL, BLVRB,
STX3, RIC8B, FGF1, PAXX, TRIM65, FGL1, DENND3, MCL1, ABHD2, PIWIL2, EIF4G1, PPP6R1, AZIN1, AJUBA, FBXO5, BACH1, KBTBD7, ANKRD28, ATG5, MRPS16, OLFM2, PDE12, SDSL, CLUH, PCMT1,
KIF21A, ACOT2, LEKR1, NPC1, BLMH, COQ10B, UCN2, PRIM2, E2F6, CPNE2, RBM7, C11orf71, ABCB6, TMEM179B, AKT3, SLC67A1, MARCHF4, TDP1, TUBGCP3, MAP3K7CL, EIPR1, TEAD1, ATF3, MYADM, CAV1,
SLC25A19, CXCL8, ARL14, RILP, CHRNA9, THEM6, RPN2, GFOD1, KLHL21, TRIM9, MROH8, UNC13D, PBDC1, RCAN1, SHC1, ENO2, UBA1, PSAT1, ARL14EPL, GTF2H4, LONRF3, MXD1, NCEH1, ZNF362, EXD1,
CHP1, PPP1R13L, POLR1G, TLN2, SLC41A2, ACVR1, MTMR4, ETS1, ANXA3, CA13, ANKRD46, VAMP5, TM9SF3, SHC4, XPOT, AP2S1, ITIH4, TACC2, SAP30BP, RECQL5, GYG1, PLEKHG4, GSPT1, CLCN3, BCL2L13,
GCLM, THAP9, SEC31A, ACYP2, H4C8, TRPC4AP, TOR4A, YWHAG, TFPI2, SPTBN5, AP1G1, FOCAD, LYSMD3, DYNC1I2, SPHK1, ARL1, SCFD1, SSH2, EFCAB5, DLC1, ERLIN1, KRTAP2-3, ITGA5, SSX2IP, IGFN1,
RAB34, COL6A1, STAT3, GNPDA1, YPEL4, ACOT1, ALCAM, OSBPL7, INPP4B, XPC, LSM3, LBX2, CYP2R1, MAP3K10, KPNA4, PAK6, CCDC198, ZNF274, CHMP4B, PTPN21, SP140L, CASC3, SOCS5, SUN2, WDR74,
MED17, ENO1, LAT2, FXYD2, CALM2, HSPA13, SLC36A4, ITGB4, IL7R, IL15RA, IGF2BP2, SOCS3, HHIPL2, NF1, PPP1R18, PTPRN, GATAD2A, LCN2, TIMP1, PTPN1, RETREG2, CNPPD1, CCDC12, TM4SF20, SLC49A4,
HSPBAP1, APTX, BHLHE40, RASGRF1, OSBPL2, PHTF1, AMT, RBPJ, COPS5, AHNAK, XKR8, VWA5A, ATN1, MAD2L1BP, IBTK, ST7, TMTC4, PRMT9, CXCL2, AIFM2, ABL2, RANBP6, GON4L, DIPK1B, MCCC1,
MAML2, BIRC2, PCBP3, MGST3, PDZK1, KCTD11, RTL6, UBQLN1, PPP5D1P, CALM3, DUSP6, DENND5B, BZW2, POLG, HAVCR1, VEZF1, SLC35G2, ARG2, DST, ANXA4, VOPP1, KMT5C, KDM3A, GZF1, GLO1,
DHRS13, WDR19, LYPLA2, IQSEC3, ABT1, ZNF860, OSBPL10, ZFAND5, GTPBP2, AGTRAP, TGIF1, EPHA2, SLC50A1, COL12A1, BBC3, LAMB3, YPEL5, SGK2, RUNX1, PLD3, C19orf47, BHLHE41, PACSIN2, ITGB1, FGD4,
ACTR1B, RCL1, ZBTB43, INTS4, AAK1, RAB1A, ECPAS, B4GALT5, TRIP6, AFF1, PRC1, KBTBD6, USP3, CAST, TNC, NUF2, MILR1, NOXA1, TDP2, ACOT13, ACOT7, CD68, EPCAM, C9orf72, SLC7A11,
GRSF1, SAMD4B, GBP2, TXNDC15, SESN2, CNTROB, POLR1D, LNX2, ABCC3, RELA, ABTB1, KDSR, ABHD4, VWA5B2, RHOT1, RPH3AL, CELSR3, CLSTN1, RTN3, TCF12, ECH1, MCC, SAXO2, EFL1, DEAF1,
SPECC1, FSTL3, SLC5A11, CIC, TVP23B, SLC22A23, HERPUD1, SELENOT, IQCH, AAGAB, AKR1B10, UBC, CTHRC1, C4orf51, SERINC3, GARS1, NFAT5, ETV4, PSMD7, SLC29A3, AHCYL1, NFIC, ARIH1, IPO4, ARHGEF1,
NDRG1, ARFGEF3, FURIN, GMDS, MIDN, SPHK2, RNF34, CIZ1, ZNF593, PPCDC, C1orf232, ZNF335, RPL27, CSNK1E, MFN2, KLC1, PIP5K1C, N4BP2, INO80B, DUSP1, SSNA1, ANAPC2, PDCD1LG2, MAPRE1, RPL18,
TRIB3, ERLIN2, HMGA1, FBXO34, SF3B6, FAM228B, AFG3L2, RAET1L, IQCF1, TRIM16L, AP3S2, SNX12, MOCOS, PLPP2, SNAPC5, PSMC5, FTSJ3, APP, GABPB1, MFAP4, MAPK6, PRDM10, SACM1L, JAKMIP3, UBE2D2,
SULT2B1, HES4, ACSL1, CCNI, VWA7, ARC, SMARCA2, MYDGF, AGPAT4, AMPD3, RAB5B, LSMEM1, RANGAP1, TBC1D17, AKT1S1, ARRDC4, DNPEP, GCNT3, KLF9, PSMD12, PDE4D, NEU1, SIRT4, RABAC1, LRP1,
LTN1, RDH12, ULBP3, AHNAK2, ZNF512, NAP1L1, ARRB2, STAT5B, TREX1, MRPS23, TPM2, B9D1, TRAF1, WDR37, DAW1, MFSD12, MAPK7, SEC13, PPP2CB, ZNF623, GSE1, RNF7, SMIM14, CRLS1, CYCS,
EPS8L2, LRRC8E, BLTP3B, ELP1, ABITRAM, RAB11FIP3, PLAUR, CSTF1, AURKA, C2orf78, KRT16, SYNE3, RALB, ABCG1, RHBDD3, EWSR1, ZNF576, IRGQ, ZNF674, MAST4, GPATCH2L, CLTB, NKIRAS1, NF2, ITPK1,
PPM1A, TMEM265, XKR7, USP9X, POC5, CCDC107, SLC25A44, SNAP47, CCT5, ATPSCKMT, CHMP4A, PAK1, TMIGD3, RAB13, POLR3E, INTS1, MYL6, CKS1B, CDC73, ZNF589, SH3RF2, FBXO38, NSRP1, NUDT18, EPG5,
ME1, JPH2, HAUS5, TUBB4B, CD14, SGPP1, NINJ2, ADNP2, BCAT1, HBP1, INSL4, SERPINE1, PNPLA8, DUSP14, SPATA2, NDUFS7, SESN3, ELL, ARSG, TM4SF1, EMC4, PUM3, ODAPH, SYT8, ITGB2,
FADS3, HINT3, C19orf12, PHLDB1, IPPK, MRPS15, PSMD3, ARF4, CREBZF, POLDIP3, RGS3, ADRM1, PANK3, SSBP2, GTF2H2C, SEC24A, TIPRL, WDR62, THAP8, UBALD2, PIR, GNPNAT1, KLHL12, GTF2H2C_2, PSMD4,
DHX8, WDR81, SNPH, C19orf33, LAMC2, PHLDB2, TEX2, SLC30A5, IL4I1, LTA4H, MEF2C, BICD1, GPR87, QTMAN, ARID5B, AOPEP, ADCY7, RELT, KRTAP4-9, ESYT2, PIP4P2, LAPTM5, RBBP5, H4C5, CPA4,
H4C3, RPS20, KRTAP21-3, KHNYN, CBLN3, GET4, AKAP13, ZSCAN9, PARP2, MTMR2, TTI2, NOTCH2NLC, NOP9, DHRS1, MMP10, PSMC4, PRMT5, PLEKHG5, ATG101, ZBTB45, GSR, TAB3, C8orf58, CHN1, CCNL1,
TRIP4, ADGRF3, SETD1A, SH3KBP1, ADIPOR1, HHEX, CCR7, ECM1, ASAP1, PLP2, RNF19A, PCNX2, IFT74, IL11, CCDC88A, NUP188, DOLK, GPBP1, THUMPD3, ZBED5, NRDC, DEDD2, ZC3H4, RGPD2, RGPD1,
ZNF286A, USP36, ARHGAP10, DPP9, PLAA, BIRC3, CLK1, ATF6, MEAK7, HSD17B8, KNL1, GATM, CIAO2A, HES1, EYA1, SLC44A1, SLC16A6, MPP3, FLRT3, SMARCD2, PNKP, SMIM15, CREM, AXDND1, MSI2
